# ANALOG OF DYNORPHIN A

Organism: Homo sapiens
Source: Probes & Drugs

Targets (5):
- FFP: biochemical pActivity 4.05
- OPRD1 (opioid receptor delta 1): agonist; biochemical pActivity 7.8; cellular pActivity 7.9
- MRGPRX2 (MAS related GPR family member X2): biochemical pActivity 6.0; cellular pActivity 5.96
- OPRM1 (opioid receptor mu 1): agonist; biochemical pActivity 8.3; cellular pActivity 7.38
- OPRK1 (opioid receptor kappa 1): agonist; biochemical pActivity 10.0; cellular pActivity 8.59
